Organism: Homo sapiens
Source: Harmonizome dataset CTD Gene-Disease Associations
Set type: disease
Association: gene-disease associations by manual literature curation
Measurement: association by literature curation

Genes (205):
NPPA, RENBP, NR3C2, TMPO, ATM, CSRNP1, ALMS1, ADRB2, SOD2, EGFR, SIK1, NPPB, TTN, TNNT2, DMD, TNNI3, MYBPC3, TUBB, ACTC1, RAF1, PSEN2, RAC1, SDHA, ITGB1, FASLG,
CSF3, GPX1, ADRB1, PSEN1, MYH6, SLC22A5, MYH7, LMNA, ABRA, CD36, FAS, REN, TGFB1, TNF, IL6, BCL2, AGT, CASP3, BAX, FOS, CAT, NOS2, MAPK1, IL10, EDN1,
VEGFA, SOD1, MAPK3, IL1B, NOS3, HMOX1, IFNG, AKT1, KCNH2, IL2, NFKBIA, NR3C1, ABCB1, TIMP2, ATP2A2, TH, TAC1, NOS1, BCL2L1, COL1A1, COL3A1, JUN, NFE2L2, BDNF, CCL2,
MMP9, EGR1, ALB, SLC22A2, GSK3B, ACE, PTGS2, RELA, SPP1, ARC, IGF1, GFAP, GSTP1, GOT2, CYP1A2, CASP9, MMP2, FN1, CCN2, NPY, GAD1, CREM, INS, ABCC3, CASP8,
GJA1, FGF2, NFKB1, CPT1A, TNFSF10, LOX, ICAM1, ABCC4, IL4, CCL3, CALR, GSK3A, PRKCE, PRKCB, DLAT, HTR1A, EPO, IL12B, PRKCA, CYCS, BCL2L11, GH1, HSPA8, CREB1, G6PD,
MAOA, CLU, GRIA2, WIPI1, SGK1, SREBF1, LEP, F3, DRD3, IL12A, TIMP1, TP53, CYP3A4, DDIT3, ABCG2, SLC22A1, CXCL8, FOSB, AGTR1, HSPA5, AVP, MAPK9, PRDX2, PRL, VCAM1,
CYP2D6, GSTM1, COMT, PENK, PKM, CYBB, ADRB3, APOB, IL1A, POMC, PPP1R1B, GDNF, ETFB, BAD, APOE, RBPMS, MPO, SLC22A3, DRD1, ACO2, TPI1, PPARA, NPHS1, PHB1, CASP7,
RYR2, DUSP1, DRD4, DCAF8, PDE4B, SLC6A4, ARRB2, GSN, ATF4, FASN, PC, GNAI2, FOSL1, ABCC2, GRIN2B, PPP2CA, PPARG, OXT, PRKCD, CAPZB, HOMER1, GRIA3, GNAS, PPP1R12A, DRD2,
UQCRB, AQP2, APP, NR4A1, AGTR2

Gene list: Cardiomyopathy, Dilated
Link: http://ctdbase.org/detail.go?type=disease&acc=MESH:D002311
